Organism: Rattus norvegicus
Source: NCI-Nature Pathway Interaction Database, Enrichment Map gene sets
Note: members projected from human orthologs

Genes (63):
- E2f3 (E2F transcription factor 3)
- E2f6 (E2F transcription factor 6)
- Orc1 (origin recognition complex, subunit 1)
- Wasf1 (WASP family member 1)
- Cdc25a (cell division cycle 25A)
- Cdkn2c (cyclin-dependent kinase inhibitor 2C)
- Plau (plasminogen activator, urokinase)
- E2f7 (E2F transcription factor 7)
- Hic1 (HIC ZBTB transcriptional repressor 1)
- Casp7 (caspase 7)
- Apaf1 (apoptotic peptidase activating factor 1)
- Hbp1 (HMG-box transcription factor 1)
- Rb1 (RB transcriptional corepressor 1)
- Topbp1 (DNA topoisomerase II binding protein 1)
- Tyms (thymidylate synthetase)
- Kat2a (lysine acetyltransferase 2A)
- Cdkn2a (cyclin-dependent kinase inhibitor 2A)
- Ccnd3 (cyclin D3)
- Tfe3 (transcription factor binding to IGHM enhancer 3)
- Ccna2 (cyclin A2)
- Cdk2 (cyclin dependent kinase 2)
- Ces2h (carboxylesterase 2H)
- Tfdp2 (transcription factor Dp-2)
- Serpine1 (serpin family E member 1)
- Mybl2 (MYB proto-oncogene like 2)
- Yy1 (YY1 transcription factor)
- Mcl1 (MCL1 apoptosis regulator, BCL2 family member)
- Uxt (ubiquitously-expressed, prefoldin-like chaperone)
- Ccne1 (cyclin E1)
- Rrm2 (ribonucleotide reductase regulatory subunit M2)
- Cdk1 (cyclin-dependent kinase 1)
- Sult2a1 (sulfotransferase family 2A member 1)
- Rbbp8 (RB binding protein 8, endonuclease)
- Dhfr (dihydrofolate reductase)
- Cdkn1a (cyclin-dependent kinase inhibitor 1A)
- Ces5a (carboxylesterase 5A)
- Xrcc1 (X-ray repair cross complementing 1)
- Rybp (RING1 and YY1 binding protein)
- Sp1 (Sp1 transcription factor)
- Crebbp (CREB binding lysine acetyltransferase)
- E2f1 (E2F transcription factor 1)
- Cdc6 (cell division cycle 6)
- Mcm3 (minichromosome maintenance complex component 3)
- Tp73 (tumor protein p73)
- Ranbp1 (RAN binding protein 1)
- Cbx5 (chromobox 5)
- Ces1d (carboxylesterase 1D)
- Hdac1 (histone deacetylase 1)
- Brca1 (BRCA1, DNA repair associated)
- Rbl1 (RB transcriptional corepressor like 1)
- Ces4a (carboxylesterase 4A)
- Sirt1 (sirtuin 1)
- Smarca2 (SWI/SNF related BAF chromatin remodeling complex subunit ATPase 2)
- Atm (ATM serine/threonine kinase)
- Prmt5 (protein arginine methyltransferase 5)
- E2f5 (E2F transcription factor 5)
- Trrap (transformation/transcription domain-associated protein)
- Ccne2 (cyclin E2)
- Trim28 (tripartite motif-containing 28)
- Cebpa (CCAAT/enhancer binding protein alpha)
- Myc (MYC proto-oncogene, bHLH transcription factor)
- Cdkn1b (cyclin-dependent kinase inhibitor 1B)
- Rbl2 (RB transcriptional corepressor like 2)

Pathway: E2F transcription factor network
